Organism: Canis lupus familiaris
Source: Gene Ontology annotations
Aspect: molecular function
Evidence codes: IBA biological aspect of ancestor; IEA electronic annotation

Genes annotated directly: enables, IEA; IBA (9):
- PLCH2 (phospholipase C eta 2)
- PLCD4 (phospholipase C delta 4)
- PLCL1 (phospholipase C like 1 (inactive))
- PLCB2 (phospholipase C beta 2)
- PLCG2 (phospholipase C gamma 2)
- PLCG1 (phospholipase C gamma 1)
- PLCL2 (phospholipase C like 2)
- PLCH1 (phospholipase C eta 1)
- PLCD3 (phospholipase C delta 3)

Genes annotated directly: enables, IEA (7):
CCR1, PLCB1, PLCB3, PLCB4, PLCD1, PLCE1, PLCZ1

GO term: phosphatidylinositol-4,5-bisphosphate phospholipase C activity
Catalysis of the reaction: a 1,2-diacyl-sn-glycero-3-phospho-(1D-myo-inositol-4,5-bisphosphate) + H2O = 1D-myo-inositol 1,4,5-trisphosphate + a 1,2-diacyl-sn-glycerol + H+.
Identifier: GO:0004435
Synonyms: 1-phosphatidylinositol-4,5-bisphosphate phosphodiesterase activity; phosphatidylinositol-4,5-bisphosphate phospholipase C-type activity
Parent terms: is a C-type glycerophospholipase activity
